chromatin silencing complex
Drosophila melanogaster, Gene Ontology annotations

Any protein complex that mediates changes in chromatin structure that result in transcriptional silencing.

Identifier: GO:0005677
Parent terms: is a nuclear protein-containing complex
Child terms with annotated genes: eNoSc complex (1)
Aspect: cellular component
Evidence codes: IBA biological aspect of ancestor; IDA direct assay; IPI physical interaction; ISS sequence or structural similarity

Genes annotated directly (6):
- Elba1 (Early boundary activity 1): part of, IDA PMID:23240086; IPI PMID:23240086
- Elba3 (Early boundary activity 3): part of, IDA PMID:23240086; IPI PMID:23240086
- Elba2 (Early boundary activity 2): part of, IDA PMID:23240086; IPI PMID:23240086
- Hers (Histone gene-specific Epigenetic Repressor in late S phase): part of, IBA
- CG7137 (uncharacterized protein): part of, ISS
- Su(z)12 (Su(z)12): part of, IBA
